regulation of cell communication
Homo sapiens, Harmonizome dataset GO Biological Process Annotations 2015

Any process that modulates the frequency, rate or extent of cell communication. Cell communication is the process that mediates interactions between a cell and its surroundings. Encompasses interactions such as signaling or attachment between one cell and another cell, between a cell and an extracellular matrix, or between a cell and any other aspect of its environment. (Gene Ontology, GO_0010646)

Link: http://amigo.geneontology.org/amigo/term/GO:0010646
Set type: biological process

Genes (2580):
LY86, GRK2, GDF10, NLK, IRAK3, ANXA2, NR2C1, TOR1A, STAR, CD4, PLA2G6, BCL2L10, CYP1B1, PRKAA2, TMOD2, OPTN, GJA1, PLCB1, VAV1, DUSP16, RBPMS, TOB1, P2RX7, CSNK1D, G0S2,
KLK14, AGPAT1, RGS5, FRAT1, DUSP5, BUB1, LTBP1, BMF, SOS2, SNX14, ADORA1, IFT172, ANK3, HYAL2, RNF14, CLTA, RNF149, WTIP, SNAP25, TNR, TNIP2, NMT1, MBD5, PSMB4, BCR,
PSMA6, PRKCD, GSC, RNF34, WAC, CACNA2D2, SHANK1, CALB1, SPRY4, OPHN1, PLAUR, UBA52, PLCG1, TFAP2B, EYA1, NGFR, AMHR2, SCFD1, ZEB2, HTR1B, MAPK3, LATS2, SOCS4, SMAD6, PDGFRA,
MYDGF, XDH, EP300, CTSH, ARL2BP, IRF4, SH3TC2, PTH, PSMB3, HIGD1A, PTK2, PCSK6, IL13, ATAD1, ASPM, STXBP1, BIRC5, ADRA1A, CD8A, SRI, C2CD3, INHBA, PAK5, SH2D2A, IL18,
ATP5IF1, SH3KBP1, FAM20C, EPHA4, BMP3, PROK2, IL15, HES5, RPTOR, EGFR, DAPK1, CLTRN, HPX, PSMA7, CMKLR1, TAX1BP3, PDE10A, GCK, GSTP1, MT3, GPR143, IL21, MAP3K5, FGF9, NEK6,
CHD5, DAB1, DNAAF4, PRR5L, RGS9, LEFTY1, MPV17L, GRM2, ARHGAP36, GDNF, ITSN2, PSMD14, SEC11A, TFF2, GRM6, ADGRG1, SNAP47, PIN1, DEPDC1B, GJA5, KMT5A, UBQLN1, ANAPC2, RGS10, RNF41,
NUMB, NOS2, PSAP, BLK, IFT20, NDFIP1, SLC35F6, NODAL, GRK3, PALM, PIM3, MID2, TAB2, TEK, VAV2, PIM2, SREBF1, DNAJC27, PIDD1, MIER1, CTDNEP1, VAPA, ARHGEF3, CHRDL1, PCK2,
JAK3, LAMA2, SSTR3, EPS8, AGRN, ZFP91, PSME4, HRAS, C3, TUT4, CXCL12, HEXIM1, GATA4, RELN, PPARD, NLGN4X, PRKCZ, SEZ6L, TLE1, PFN2, PIK3CB, COL1A1, RARA, MCF2, BST2,
ARF6, CD28, MAP3K6, IFNA6, GDF7, MEF2C, CRLF3, REST, ZSWIM2, PINK1, BMAL1, ITGA8, TMBIM1, ASXL2, TRH, CHN1, HECW1, LRRTM2, EZH2, PDE3B, CISH, PARP1, GUCY2F, INHBC, GMIP,
BCL2, IL22RA2, LDLRAP1, CHMP4A, RGS13, MVB12B, MAP3K4, PPP3CB, CHAC1, HIF1AN, DLG1, CDKN2B, HRH1, BMP10, EGR1, PPP1CC, CIDEA, IFNA14, LAMTOR5, S100A9, SLC16A1, NTRK2, FGF4, BCL9, CXCL9,
ASCL1, MYOF, FGF18, OTUD7B, TBC1D10C, SNX3, PIK3R2, SOX17, VWCE, TGIF1, RYR2, PDCD5, IFNAR2, ARL6IP5, PSMB11, NCK2, ERBB3, ENPP1, CHSY1, CXCL11, KANK1, FZD7, SOX4, MAP2K1, KRAS,
NTF3, SIRT1, BCAP31, MAP4K5, PRKAR2B, RHOA, IL20, LAMTOR3, ONECUT2, FOXD1, IRS2, UACA, RHOBTB1, NPY2R, HBEGF, CRHR1, RAB33B, SEMA4C, CNKSR3, CARD10, CNIH2, SLC2A1, PRKRA, SH3GL2, ALOX15B,
TRIP10, PRKCH, SPRY2, CACNG4, PAK1IP1, ATXN1, BMP15, MYD88, MAPK8IP2, PDIA2, EDN3, PSMB10, GPRC5B, ING2, IL1A, MAP3K13, CHI3L1, DLK2, C5AR1, HIC1, MYRIP, PASK, CARTPT, LEMD3, RNF5,
CC2D1A, ROR2, PADI2, SOX7, ABCC8, SH3BGRL, GLI3, SMAD7, GDI2, RHOV, FAM13B, SERP1, DAB2IP, REN, TNFSF10, GNG7, SIGIRR, SBK2, MET, ARAP1, TLR9, LMNA, OXTR, LSM14A, SMO,
ARAP3, HMGCR, BAIAP2L1, GDF11, PXK, BIRC2, CHRDL2, NEK10, MUL1, ASPNAT, GLP1R, MAPK8, CLCF1, MST1R, PDGFB, FZD5, KCNB1, MEIS3, HSH2D, RIMS4, FRS2, EPHB1, STYX, SYK, DDIT3,
LAMTOR1, SHC2, GUCY2D, VWA2, AMBRA1, CNTN2, PPP3CA, BECN1, CSF2, EDNRA, PRKD2, WNT16, CSNK1G2, PSMD13, MAPKAP1, ULK1, WFS1, CCBE1, ICMT, STRA6, SKAP1, MAPK9, CLNK, PGAP2, PRKAR1B,
TGFB2, TSG101, SHANK2, IL24, TRIP6, ADAM17, STX3, BMP8B, TRIM15, RASD2, DENND4B, GRIK2, PRKAR1A, SAA1, TAB3, RPS3, RASGEF1A, ARHGAP6, GH1, TNK1, PPP1R15A, HES1, GSN, RAPSN, BRAF,
PLCE1, NR0B1, IL23R, SH3RF1, IL6, ATP2B4, PELI1, LAMTOR4, IFT88, RAMP2, SNX4, SYT9, DACT2, CYP27B1, SPCS3, WNT9A, HTT, MAP3K21, TBX18, CYSLTR2, HRG, CRB2, PSMA2, RGS7, IFNB1,
PTCH2, RAB12, DCC, RGS9BP, RAC3, SYNGR1, GAB1, TBK1, ARHGEF6, TMC8, NOC2L, DIPK2A, AVPR1A, DEPDC7, ILDR1, ESM1, AKAP4, MAP3K12, BTBD9, ZFYVE9, SOCS5, TMEM102, UBE2O, IRAK4, ARHGAP29,
PPM1A, TGM2, TLE2, ADAMTS12, PDCL, TWSG1, CX3CL1, MDFI, PBK, G3BP2, MTMR4, FGD4, CAMK2B, CREB3L1, NUAK1, TMEM204, RASL10B, PPP1CB, C18orf32, SERPINE2, IFNL1, C5, SFRP4, GNAT1, DBI,
IL17F, TRABD2A, NRG1, ADIPOQ, YWHAG, SLC6A1, S100A12, ACP3, UFSP2, TNFSF15, NCOA5, FAM3D, TNFAIP1, GUCA1C, NSMF, S100B, PRAMEF16, TRIM33, XBP1, ITGB3, BID, ADAMTS20, HIPK4, VAV3, TRIM24,
SIGLEC1, TWIST1, CTH, CA2, TNKS2, KCNC3, UBR5, MAPK8IP1, ERBB2, THPO, NLRC4, TSSK6, CACTIN, CAMK2D, UBASH3A, PPEF2, MPP7, MEN1, BAG5, NTRK3, SLC25A6, RRN3, LTBP4, DBNL, NMU,
BTRC, RAB23, EPS8L1, RHEB, FAM162A, PER2, RBPJ, KCNG2, RUNX3, PPEF1, HOMER2, WIF1, ITSN1, THY1, RGS1, NLRP3, FCER1A, ARHGAP1, FZD6, RAPGEF3, NKX3-1, OPA1, ARRB1, LIMS2, ACVR1,
ARHGAP45, PSMB9, TP53, PPARGC1A, KIF14, ARHGAP17, ZMYND11, RGS7BP, AXIN1, DUSP18, RPGRIP1L, ZEB1, ARRDC3, SRGAP3, TMPRSS6, MVB12A, RASGRF1, PSMB6, SESN1, PSMC6, PTPRC, NFAM1, PAX6, FFAR3, STAMBP,
MAP3K20, TRAF4, PLPP3, FGF19, LGALS1, METAP1, OPRM1, TRIM32, CHMP4B, NUP62, ST20, AMBP, CDC42, GPLD1, SKOR1, APLP2, CD38, RICTOR, RRAS, KREMEN1, PLEKHF1, TNIK, GRK6, CDH3, OXT,
KIF26A, ALOX15, APOD, BMPR1B, CACNA1D, CREB1, ANKRD54, PDE6G, NRK, SALL3, BMP8A, GRK5, SEC11C, SOX11, CDC73, WNT7A, HHEX, CTNNBIP1, PIK3R1, PPP1R9B, TFG, PLSCR1, GALR1, TXK, NUAK2,
TNF, ARHGAP31, CNTN4, NMB, CARD19, IL1B, CTTN, TRAP1, SNCG, TLR5, DLL1, MAP3K15, GOLPH3, LEMD2, KLK5, LGALS9, CCR1, C2CD2L, PSMD12, ALS2, FGD2, EIF2AK3, ATP6V0C, HEY2, PPIF,
EID2, NRAS, RHOJ, TAC1, BCL2L1, RHOQ, LRP4, APOL3, TLR2, WNT7B, HDAC3, IL4, RIMS3, LRIG2, SEMA5A, NETO2, INHA, CCDC22, HSPB1, PHB1, PSMC2, GDF15, GUCA1A, ARAP2, INHBE,
GLRA1, GHRH, PDCD4, FYN, KCNJ10, ADRA2C, ARHGAP26, ELAPOR1, TRIM5, RASA4, MAP2K5, CDK16, FZD8, JAG1, BPIFB1, HTRA2, DHRS3, AKR1C2, SYT11, EPHB2, VRK2, RB1CC1, PLAU, TRIM62, NOG,
GADD45B, RHOT1, CRHBP, AKT1, AURKC, P2RX3, MAP3K10, PTGIS, HNF1B, CDKN2D, ARHGAP25, AP2M1, INPP4B, NFE2L2, TNFRSF12A, SELENOS, HDAC2, TAB1, LFNG, GRIN2B, ADAMTS3, ARRB2, IL6ST, NOL3, RPS27A,
ATP6V1C2, LRRK2, IL36RN, TRIM68, NKX6-1, USP18, VASN, SNCAIP, SOCS3, CDC34, KANK2, IL2, CXCL8, PSMC4, CDK5RAP3, STAT3, MYADM, MSX1, RRAGD, FGFR3, LIF, RABGEF1, STX4, FFAR4, GCG,
LGR5, MID1, SHARPIN, SPIN1, TENM1, MAP3K11, DHX58, MCL1, PLK2, GIT1, CBY1, RASAL1, WNT8B, RRAGA, RITA1, FBN1, RHOB, GPR21, LRPAP1, KL, SYT7, PHACTR4, DUSP9, SH3BP4, STUB1,
UCP2, NETO1, SLC44A2, PLA2R1, TSPYL5, CD36, SERPINB3, MAP3K14, DGKZ, G2E3, MAS1, EFNA1, MOG, ELP2, LMCD1, CD46, FAM13A, MIF, GLIPR2, MACF1, IFNG, SOX2, FPR1, MCF2L, MAP2K7,
PFKM, FGF16, CSPG4, CLEC6A, ENG, FXN, IFNA5, TIPE1, CARD8, PSMD1, CCN2, SYN3, UNC5CL, RWDD3, SLIT3, PRAMEF22, YWHAZ, LPXN, PNKD, BMP7, TSPYL2, CNOT1, SELP, NDUFS3, LAT,
UFL1, CDKN2AIP, BRCA1, FZD4, MSTN, PIK3R6, IGF1, HMGB2, RASGRF2, ITGA6, DYRK1A, PKN1, RHOG, TRAT1, PJA2, CD55, PEA15, EPS15, WNK2, LRP6, RGS3, HMGXB4, APC2, ZDHHC13, SDCBP,
CAV2, GBA1, KCNMB4, GPS1, RGN, APOC3, FBXW11, CYP26A1, BANK1, SYNJ2BP, NFKBID, STK16, STARD8, CALR, FBH1, LPAR1, CARD9, TP53INP1, DNM1L, FOXL1, ITGAV, TULP3, CCL3, EI24, PRAMEF2,
AKAP11, BCL2L11, SCG2, GRIK1, SLC25A5, GPR37, INHBB, RAP2A, PSME2, MAP2K6, GPR161, SFRP2, PIAS2, DACT3, HIF1A, FBXW7, RFNG, FOXH1, PAQR3, PSMD10, SOX10, NET1, LRP8, DUSP2, SCRT2,
GLIS2, VAMP7, WNT5A, ZDHHC17, CBLC, PAK3, TRAF3IP2, ABCA1, IQGAP1, PSMB7, MMD2, ARHGEF17, TMED4, DDX3X, GIPC1, HSPA5, GFI1, GDF6, CLN3, FGF23, NF2, UBB, AP2A2, MED12, RSPO2,
DCDC2, EGR2, SMAD3, FLT4, MECP2, DMRT1, PARK7, ATXN7, RGS14, BCLAF1, TNKS, CTF1, MAP2K2, IGFBP4, PSMF1, SMURF2, MYO6, FGR, DAND5, TSSK4, CD63, HOMER1, RHOD, HHIP, HTRA3,
ADORA3, SLC38A9, AR, GPR55, NTRK1, NFKB1, DYNC2H1, PRKACG, URI1, MDFIC, TRABD2B, KIDINS220, NFKBIA, SCYL2, DGKI, DYNLT1, MAP3K9, TCTN1, HCST, SQSTM1, ITPR3, TMEM161A, TNFRSF10A, PSMD6, SOX9,
PTGIR, NACC2, FAIM2, GRB10, NOS1AP, PDE8B, DOT1L, F10, ITGB1, RC3H2, WWOX, SIX3, TLR4, PSMC5, ITCH, SGMS1, GRM7, DAPK3, SPRED2, CASP2, CNR2, DDX5, NPFF, IFNGR1, CDK12,
ZRANB1, SLC25A4, F3, KISS1R, TERF2IP, UBA5, RAB3GAP1, VWC2, KDM1A, PFKFB2, SSTR4, DUSP4, XPO1, NKD2, RHO, SYNJ1, BMP4, AP2B1, MAL, PALM3, IGFBP6, GSK3A, FST, FRAT2, PPP2R1B,
TRIM22, SHH, PTPN6, G3BP1, CASP8, JAK2, PDILT, GPR37L1, IFNA21, USP46, ZNF622, POSTN, SLC1A3, NKD1, GLRX2, C5AR2, NHERF1, SYDE1, SSTR5, IL26, PRAMEF15, NRARP, TACR1, TRIM40, ADAM9,
RAD9A, PSMA4, VEGFC, CLU, RIPK1, CXCL10, DDIT4, NPHP4, ILK, CHRD, G6PC2, SHC1, RAB3A, CSNK2A1, SNX6, PPP1R16B, MSX2, P2RX2, CHRM3, PIK3AP1, MTCH1, PTCH1, ARNT, HAX1, NR2E1,
STK36, S100A8, CCNQ, FLNA, PPP1CA, FGF10, NPHP3, SNW1, PTPN2, CIB1, GRM5, PSME3, THBS1, ARHGAP8, NDFIP2, SOS1, STMN3, INPP5B, CHP2, GRIN1, TNFSF11, SEMA4D, TERT, CUL3, IRF3,
GALNT11, CYP7B1, ANK2, RBCK1, MOS, MBD2, ARHGAP9, ACVR1B, AP2S1, PLA2G5, SMAD2, YWHAE, ARHGAP24, SRPX, PPP5C, UBE2I, UCHL1, PLA2G1B, NOS3, GPC3, NGEF, BICD1, RANBP9, STX1B, FGF2,
IL18BP, NDUFA13, DRD1, TP53BP2, CD226, IFT122, NONO, SH2D1A, TRIM67, SUPT5H, ARHGDIB, GPSM1, FOXO3, MECOM, GLUD1, CCNY, LEP, MYORG, CNGB1, TSPAN14, PSEN1, MYO9A, USP20, VIP, CARM1,
MISO1, SPAG9, SH2D3A, GRM8, FLT1, MTDH, PRAMEF1, INS, EPS8L2, KLB, RAP1B, IFNA7, FGF20, RGS12, MESP1, ZNF536, TGFB1, CTBP2, GPS2, SHANK3, RNF220, APP, PAK1, GRAP2, ARHGAP20,
PELI3, PSMC1, VNN1, IL11, S1PR2, AFAP1L2, TGFBR2, LIMS1, NOTCH2, STARD13, ECM1, MINK1, PHIP, RIC8B, NANOS3, MAPK14, TRIB3, RASGRP1, DSTYK, C1QL4, SHISA9, PAK2, CRY2, DUSP1, RCAN1,
VDAC2, SHB, EFNA5, PHPT1, DTNBP1, NRXN1, KCNA5, CDC42SE2, GPX1, GADD45G, RNF6, ACVR1C, ACAA2, SLC24A2, HFE, RAB5A, MAP4K2, SHOX2, MAP4K4, SLC30A1, KLK6, HGF, CSNK2B, UQCC2, RALGPS1,
CMYA5, FAM110C, TNFSF14, COA8, OGA, LMBRD1, VWC2L, TRIM25, GRID2IP, TP73, NLGN4Y, AGPAT2, LAMTOR2, SLA2, SOCS6, FRZB, RCAN3, NFATC4, RYK, LRRTM1, DRD4, ARHGAP35, SYT1, ECT2, PIK3R5,
NME5, IFNA2, NEK7, ARHGEF12, IRAK2, RNF31, EDN1, RORA, JAK1, ROBO1, TGFB3, SLC9A6, FKBP8, OSBPL8, KCNJ11, GHR, UTS2, RGS17, SPINK1, NEURL1, CA7, GRM4, AACS, PLCL2, GHRL,
PPP2CB, STX1A, MAGI3, SEPTIN5, DTX1, GREM2, KCTD8, MYH9, GRINA, USP17L2, BDNF, FFAR2, SGSM3, RUNX1, OGT, DBH, UCN, GRK7, GNAI2, PDE6A, TBC1D7, RAF1, NPC1, NF1, HTR2C,
TGFBR3, RS1, SORBS3, SULF2, ARHGAP39, ATP6AP1, RAMP3, POGLUT1, CASP1, EDA, RAB1B, ACOD1, BEND6, SLC35C1, GHRHR, HDAC6, RBX1, RUSC1, PBLD, LDLRAD4, RPS6KB1, MCC, ARHGAP44, OLFM4, DUSP21,
ACKR3, NRBP2, UBE3A, MED16, DKK4, TIMP1, SIAH2, NCK1, DAPK2, NLRX1, CNTNAP4, LEPROT, MAPKAPK2, S100A7, NFKBIL1, HOXA13, HMOX1, GDF9, DBN1, WNT3A, PTPRR, AKT1S1, TIRAP, MLLT11, SPCS2,
PHB2, RASAL3, GFRAL, E2F1, MYO1C, FGF1, RFX4, GRB7, BAMBI, FGFR2, PRAMEF17, P2RX5, IRS4, RAB3B, NBR1, TNFRSF11A, NDUFAF2, MYO9B, DMTN, BCL10, PSEN2, LGI1, STAT1, F7, GRB2,
NKX2-5, DAXX, CAPN10, GCLC, LRG1, SORL1, PSMA8, GNG4, L1CAM, IL6R, CREBRF, PSMD2, DLX1, RGS19, MAP3K2, ITPKB, PSMA3, TTC21B, EPO, DDX60, RAB33A, CHST11, SLC6A4, SIK2, ATR,
PAFAH1B2, QSOX1, RGS2, SRC, SLC8B1, ING5, PDCD6, ARHGEF1, C1QTNF2, PPP3R1, OFD1, RAMP1, RRAGC, ARHGAP18, SIRT4, MFNG, RGSL1, ADRB2, ZGPAT, CCN1, RGS22, NLGN1, PRMT2, EPHA2, GRIK5,
POU1F1, PRAME, TNFAIP3, PXDN, TAOK1, SCG5, OCRL, PDE5A, PXN, ARHGAP23, TMEM127, IL5, SNX25, TRPM4, CACNA1C, SH3BP2, NOD1, STXBP5L, BRAP, NR3C1, PSMD4, TRIM39, CRH, CTHRC1, CHD8,
FOXP1, MAPK8IP3, RAB11A, RSAD2, TRPS1, SLC9A1, COL3A1, RAB8B, FER, CAPRIN2, CILP, PRKCB, CLOCK, DRD3, TIAM1, DUSP7, RSPO1, CDK10, WWC3, CACNG7, ARHGAP5, ADAMTSL2, RASA3, CCR7, RAC2,
NKX2-1, BNIP3, PPARGC1B, INSR, TMBIM4, EGFL7, MAP2K4, CD3E, RFX3, TRIM59, NISCH, AMER1, MALT1, ANGPT1, HTR1A, CHAT, CACNG5, TYRO3, CRHR2, ARHGAP32, CNMD, IGFBP5, BCL9L, CDK14, PLAT,
SCAI, PRAMEF6, TSC2, ABR, SOCS2, OTX2, FNIP1, EVC, ACVR2A, SPCS1, TSPAN15, HGS, PDE6B, HPSE, PDCD7, CARD11, GPER1, DEDD2, CFLAR, PRNP, GLI2, CPT1A, RASGRP4, USP15, GNB5,
HYOU1, CHN2, VTN, PROK1, PRELID1, ERCC6, PRRX2, REL, ARHGAP33, NEUROD1, WNT11, IL3, FBXL15, ASH1L, IRAK1, NDRG4, ESR1, ANKRD17, ARHGAP19, PRKAR2A, CCL21, RGS18, FGG, RHOBTB2, IKBKG,
IVNS1ABP, ERN1, SIAH1, UCN3, SENP2, CTNNB1, DUSP6, IER3, CNOT2, NGF, SYBU, ATM, RNF126, FIS1, MYOCD, TIMP2, CAMK2A, HNF4A, KIF5B, ZNF675, BDKRB2, CTNND2, IGFBP2, SERPINE1, PPFIA3,
CBL, FEM1B, ITGB1BP1, OXCT1, NLRP12, NR0B2, SFPQ, IRS1, BECN2, WNT2B, P4HB, P2RX4, SPART, SLC35H1, TMEM9B, PTEN, TNFRSF10B, FURIN, CDKN1C, MMRN2, AVPI1, MAGI2, CNKSR2, JUP, RAB11FIP3,
FGFR1, CABP1, STRAP, LTBR, CD27, SECTM1, CDC20, BIK, CACNG8, STK3, MAGEA1, ANKRD6, AKAP6, SH2D3C, RHOH, HCRT, AXL, DLX2, PRDM16, TLR3, ACVR2B, MAP3K19, CRADD, PIGU, TGFA,
ALK, DRAXIN, NR1D1, JPH4, KHDRBS1, NPVF, NCOR1, CYP26C1, RHBDF1, CSF3, ITPR2, RNF43, MED1, KLF4, SOSTDC1, IL33R, TNIP3, IL12A, ERP29, FOXO1, DUSP8, ARHGAP4, SLC8A1, DLG4, NOX1,
TAF9, EMD, INPP5F, MYOC, ARHGAP11B, PTPN13, SUMO1, IFNGR2, ROS1, UBR2, GATA1, SLIT2, WNT10B, GRIN2A, RCAN2, MAPK1, MAP3K1, HACD3, HEYL, S100A13, ASXL1, CREB3, SLA, TNIP1, CDK1,
P2RY1, EIF4EBP2, GNA12, ABRA, RGS11, BRSK2, RGS16, ERRFI1, PRCP, WWC2, WLS, PDGFA, PEX5L, MNT, FGA, CD44, TRIM16, WWTR1, RRM2B, GAL, RIPK2, RIPK3, YBX3, FKBP1B, LIMD1,
CDH13, SCIMP, BCL2A1, FUZ, AKAP12, GHSR, TFAP2A, PSMB1, AKAP5, DYNLL1, TLR6, BICC1, PSME1, CASP10, RRAGB, GRIA1, PSMD11, CD24, DIRAS2, TAGAP, METAP2, TFDP1, PAG1, AKAP3, SNCA,
GAS1, CD300A, RET, BLNK, DUSP22, CSK, MAPK10, CDK5, PID1, CRTC3, BAX, MYO5A, PTPRE, RALBP1, TFAP4, PRKD1, OSM, NLRP6, BCL2L12, SOCS1, GPRASP1, MTNR1B, IGFBP1, WNT8A, RETN,
SFRP5, YWHAB, TRAF7, DISC1, PICK1, GDF5, CRKL, DRD5, SKOR2, MAP3K3, LEF1, PTGDR2, GSK3B, NLGN3, MUC1, INTU, AFAP1, PAX8, AGT, GIP, TMF1, ITGA3, SKI, RC3H1, CDON,
MBIP, ATG7, RFX6, LANCL2, FADD, GFAP, DUSP19, IL7, PTPN22, TCF7L1, UBE2N, YWHAQ, LZTS1, IGBP1, MLLT3, RCVRN, ALOX12B, AHSG, CDH2, SALL1, PIK3IP1, TAOK2, STK11, ZBP1, SKAP2,
ITGA5, KCTD12, GPM6B, MIDN, WNT2, HRK, ADIPOR1, PDE4A, C1QTNF3, FKBP1A, MTOR, MAPKAPK5, SYT5, CAV3, TTK, PTPRO, PLAGL2, ELF1, SYP, SLC2A2, GRM1, UBC, NCOA2, SULF1, SHISA5,
TNFRSF19, BAK1, CSF1, DDIT4L, EPS15L1, LCK, USP33, GPR68, KDR, GLI1, PYCARD, BCL2L2, SPHK1, CPLX3, IL20RA, SPOP, RELA, TRAF2, COL2A1, ZNRF3, USP47, DVL3, CMTM3, WNT1, ADRB1,
CDC37, CACNA1F, FZD2, STK38, MARVELD3, FGD1, NPNT, SHOC2, ELL3, SYTL4, PDE6H, PPARG, KIF7, BCHE, VAMP3, RBP4, C1QBP, MARCKS, HIPK3, HSP90AB1, DLC1, KCTD11, CCL5, CXCR4, CD74,
GLUL, GOLT1B, TRIB1, TSKU, NPS, CITED2, PHLDA3, DDRGK1, CTNNA1, AGTR2, ARHGDIA, TRAIP, IL1RN, ARHGEF11, KREMEN2, RMP64, PSMC3, TRAF6, MC1R, HCAR2, FCRL2, MAP4K1, SNAI2, NRP1, RGS4,
SORBS1, RFFL, DENND1A, AVP, DAB2, PLIN5, DUSP10, WDFY3, SOST, IFNA10, NMT2, TGFB1I1, IL10, NPFFR2, MGRN1, BAD, MUC20, CACNA1E, PELI2, EREG, NOS1, PSMA1, TAOK3, HTR2B, SEMA7A,
MAPKAPK3, PRR5, GSDME, PLEKHG5, IKBKB, RAB8A, CBLB, ZAP70, RIN1, LPAR2, IKBKE, CHD7, NAPA, PSMB5, PHF14, MFF, VANGL2, HTR2A, TRIO, ABCA7, LAX1, RAB11FIP1, FLT3, PEG10, CD40,
TRDN, TRADD, KCNN4, SOD1, SKP2, IGF1R, RINT1, LHCGR, LARP1, ADORA2B, EGF, ANKRD1, TAF9B, ITGAL, PTGS2, NHERF2, MCU, UCHL5, CHRNB4, LRP1, ARC, SRA1, RHOU, ATP2C1, FFAR1,
IFI6, POR, CANT1, AAK1, TRIB2, PSMD3, STRN3, CNGA1, HADH, GRB14, CIDEB, TRIAP1, NOTCH1, HRH4, LY96, STAP1, SIDT2, ITGA1, ARHGDIG, TREM2, CARD14, CCND1, PML, MMP3, CCL2,
PCSK9, SLC30A8, SH2B2, TPD52L1, RNF111, DUSP14, UBD, KITLG, TTI1, TMEM101, ARHGAP11A, FAS, GATA2, BCL6, DNAJA1, AP2A1, GLG1, ARHGAP30, NLE1, RACK1, MMP9, GIT2, EPHA5, HIPK2, STXBP4,
TCF21, SYNGAP1, GCLM, RAPGEF4, CX3CR1, ARHGAP15, CAT, ARHGAP10, F2RL1, PIAS4, YAP1, MAVS, BAIAP2, AJUBA, ABL1, LRIT3, RAPGEF1, INPP5K, FBXO9, PDCD10, ADRA2A, HEY1, CD109, BMP2, ABL2,
EEF1E1, CAVIN3, KCTD16, CHP1, KCTD13, TCF7L2, CTSC, SMARCA4, SEPTIN4, RNF115, FGD3, TRIM8, TLR7, FZD10, ENSA, IFT80, FBN2, CACNG3, GPC1, PLA2G2A, NREP, PTPN1, STAM, TELO2, BARX1,
ZFYVE28, TACR2, FOXM1, PARL, ZNF423, IL18R1, EPGN, SMURF1, GNGT1, APCDD1, GATA3, BMP5, GSX2, HTR6, NLRC5, CACNA1A, DACT1, IFT54, SPRED3, CNOT9, CXXC5, NR1H2, RAPGEF2, HIPK1, MFN2,
GPSM3, ZNF366, MRTFA, MOAP1, CAPN3, ERBB4, ABHD6, CYLD, BMP6, JPH3, DVL1, GDF2, CD81, APAF1, GRAP, CDH1, LITAF, PLEKHA1, F2, LRP5, UCN2, MADD, SEZ6, VAMP8, NAIP,
COPS5, ADGRA2, SPRY1, ARHGEF7, IL23A, PIK3CG, GPD1L, PRDM1, IGF2, MAPK11, ULK3, GCNT2, RPS6KA6, SYN1, FSTL3, RGS20, EIF2A, FAM89B, NENF, STAM2, LGALS3, CSNK1A1, RACGAP1, ARAF, RAC1,
TYK2, EEF1D, CCAR2, DKK3, CNTNAP1, ZNF385A, ADAM8, SP100, CAV1, DVL2, SYVN1, TSPAN6, INCA1, GPR183, HRC, TRIM38, PDGFRB, WNT4, FASLG, GADD45A, PRKACB, HAP1, ICAM1, RGS8, PKD2,
ACTN2, CSPG5, CACNG2, CCL19, ADCYAP1, ATP6AP2, SSX2IP, UBR1, SOD2, PRKAA1, CTNND1, TSPAN5, EDAR, PSMD8, KLHL12, PPP1R2, PPM1B, RASA1, SFRP1, UFM1, HERPUD1, CNTF, IQGAP3, PSMD9, RGS21,
LRRK1, A2M, ADAR, ADRA2B, SRGAP1, PAFAH1B1, FGB, LECT2, LBP, TBX1, TXN, CD80, CRIPAK, TRAF5, PER1, ZP3, CHRNA3, UNC5B, IFNA16, FCRL5, ZFAND6, FLCN, FLOT1, SESN3, TLE5,
GPAT3, ITPKA, TRIM13, CNR1, IL31RA, ASPN, PPP2R1A, KCNC2, ITM2C, MAP2K3, ENTPD5, SFN, ARHGEF9, RHOF, VAMP2, CRY1, STK25, CSF1R, PSMD7, CASQ2, MIB2, NEDD4L, PIAS1, IGFBP3, ZIC1,
STARD10, BAG4, CRK, PRKCQ, STEAP3, SLC35B2, ZBED3, SMAD4, ARF1, DIXDC1, UNC13A, CREBBP, NCOA3, PRICKLE1, TIAM2, LYN, MLST8, CRLF1, SRF, ITPR1, ADH7, DIRAS1, RASSF2, SPHKAP, RIMS1,
RHOC, LURAP1, CD180, NCLN, ARHGAP12, GRM3, RGS6, PF4, FIGNL1, SPRY3, GRK4, GDPD5, TBX20, MGLL, FBXL2, GDI1, CRIPTO, IRF7, RALB, PTPRJ, SNAI1, ADRA1B, TNFRSF1A, IL12B, RUNX2,
S100A4, ARHGEF16, EMP2, NDRG2, NEK8, FAF1, CER1, TSSK3, LASP1, AKR1C3, DRD2, SIPA1L1, ITGA2, KIT, GDF1, PLXNB1, FGFR4, SYDE2, HDAC1, XIAP, IHH, KCNS3, UBE2B, WNT5B, SKIL,
HRH2, APOA1, IFNA17, FGFBP3, NR1H3, VSIR, ARHGAP22, LPAR3, PCSK1, COPS8, F2R, TMBIM6, DAG1, PRL, PDX1, NOD2, PLEK, TSC1, NANOG, APOE, GNB1, EPN1, BIRC7, OBSCN, PLEKHG2,
CPEB3, VEGFA, TGFBR1, SRGAP2, RSPO4, CITED1, ESR2, PPP3CC, ANKRD26, RDH11, FOXA1, PATE4, ACHE, LGR4, MAPK7, TPT1, NXN, SNX13, THRA, ZNF205, MDM2, C1QTNF1, NLRC3, GAS6, WWC1,
NEUROD2, FKTN, NFAT5, NEDD4, GIPR, LTF, PDPK1, STAT2, AKAP10, DEPTOR, TIGAR, PRDX1, APC, RHOT2, PSMD5, BMPR1A, RB1, KSR1, DOC2B, FGF21, FNTA, FBP1, SLC20A1, TMEM237, AMER2,
FZD1, AXIN2, IFNA4, PRKCA, PRKCE, NEK1, ARHGEF2, SERINC3, HTRA4, ZC3HC1, TNXB, DYNLL2, AIP, RAB7B, RASAL2, LGR6, BAZ1B, LMO3, GUCA1B, RNF146, ID1, PRRX1, GRIK3, DUSP15, C1QTNF12,
IL19, TMEM198, SMPD1, SH3BGR, GNG3, INVS, GPR158, GPHB5, GREM1, GRK1, TICAM1, PDIA3, PTK2B, APIP, GSG1L, EPHA7, PCGF2, DDX17, RAB11FIP5, AKAP13, STK40, BMPER, DLX5, BIRC3, MAD2L2,
ISL1, NPTN, PFKL, CCKAR, NCDN, LEFTY2, RAB7A, PSMB2, PMAIP1, MAGED1, POMC, SERPINF2, DKK1, PKHD1, UNC13B, PRKACA, PAWR, LGMN, STRADB, PDE4D, CPEB1, GAREM1, PRDM14, TBC1D14, TP63,
RASA2, DKK2, GZMB, DEFB114, DLK1, CHRNB2, SASH1, ACVRL1, DUSP26, IRF1, TESPA1, GCSAM, EPHA8, FGFBP1, MAP3K7, ARL6, SERPINA12, BMPR2, KMT2D, BIRC6, NLGN2, PSMA5, ELANE, EIF2AK2, BRD4,
STK4, IFNA8, CNIH3, YWHAH, SNF8, CYP26B1, RSPO3, ULK4, HTRA1, KCNC4, SMYD2, BCL3, SPRED1, ATP2B2, NOX4, LZTS2, ADRB3, KALRN, PMEPA1, SOCS7, PLCL1, ADA, BIRC8, AIDA, LATS1,
HAND2, TRAF1, ONECUT1, ZNF703, ARHGEF18, PRKN, MAP3K8, FOXA2, PFDN5, CPLX2, SDHAF2, PTPN11, USP34, SAG, SCOC, PPP2CA, SUFU, RPH3AL, DUSP3, CHUK, EDA2R, RAP1A, VRK3, TARDBP, GDF3,
PSMB8, CPLX4, IFNAR1, NPY5R, MYC
